microRNA set: MED26
Species: Homo sapiens
Database: miEAA, TransmiR Transcription factors precursor

microRNAs (63):
hsa-let-7g, hsa-mir-10394, hsa-mir-10396a, hsa-mir-1234, hsa-mir-1248, hsa-mir-1302-10, hsa-mir-1302-2, hsa-mir-1302-3, hsa-mir-1825, hsa-mir-30c-1, hsa-mir-30e, hsa-mir-3121, hsa-mir-3143, hsa-mir-3165, hsa-mir-3184, hsa-mir-3193, hsa-mir-3199-2, hsa-mir-320a, hsa-mir-3610, hsa-mir-3648-2, hsa-mir-3677, hsa-mir-423, hsa-mir-4435-2, hsa-mir-4444-1, hsa-mir-4485,
hsa-mir-4498, hsa-mir-4508, hsa-mir-4651, hsa-mir-4676, hsa-mir-4706, hsa-mir-4723, hsa-mir-4738, hsa-mir-4747, hsa-mir-4754, hsa-mir-4761, hsa-mir-4771-2, hsa-mir-499a, hsa-mir-5009, hsa-mir-5094, hsa-mir-548d-1, hsa-mir-589, hsa-mir-597, hsa-mir-6079, hsa-mir-636, hsa-mir-6505, hsa-mir-6512, hsa-mir-6529, hsa-mir-663a, hsa-mir-6755, hsa-mir-6817,
hsa-mir-6827, hsa-mir-6844, hsa-mir-6848, hsa-mir-6849, hsa-mir-6850, hsa-mir-6859-1, hsa-mir-6877, hsa-mir-7-1, hsa-mir-7112, hsa-mir-761, hsa-mir-939, hsa-mir-940, hsa-mir-943
